GO term: primary cell septum
Species: Candida dubliniensis CD36
Database: Gene Ontology annotations
Description: A cell septum that forms following nuclear division.
Identifier: GO:0000936
Parent terms: is a division septum
Aspect: cellular component
Evidence codes: IEA electronic annotation

Genes annotated directly (2):
- GSC1 (1,3-beta-glucan synthase): located in, IEA
- ENG1 (endo-1,3(4)-beta-glucanase): located in, IEA
